Set: MP:0003702 abnormal chromosome morphology
Species: Mus musculus
Database: Enrichr library MGI Mammalian Phenotype 2017
Set type: genes associated with a phenotype

Genes (30):
Rb1 Tyr Atm Hells Tgfbi Kat8 Kat6a Fanca Fmr1 Cdc20 Rad54l Fus Recql Pds5b Sirt2 Brip1 Pot1a Bub3 Cdx2 Mcph1 Gadd45a Sirt1 Tert Cenpa Brca2
H3f3b Dido1 Hus1 Kif22 Tdp2
